RNA methylation
Arabidopsis thaliana, Gene Ontology annotations

Posttranscriptional addition of a methyl group to either a nucleotide or 2'-O ribose in a polyribonucleotide. Usually uses S-adenosylmethionine as a cofactor.

Identifier: GO:0001510
Parent terms: is a RNA modification; is a macromolecule methylation
Child terms with annotated genes: tRNA methylation (22); rRNA methylation (32); 7-methylguanosine cap hypermethylation (3); RNA (guanine-N7)-methylation (7)
Aspect: biological process
Evidence codes: IMP mutant phenotype; ISS sequence or structural similarity

Genes annotated directly (5):
- AT5G01160 (RING/U-box superfamily protein): acts upstream of or within, IMP PMID:28503769
- EMB1691 (Methyltransferase MT-A70 family protein): acts upstream of or within, IMP PMID:28503769
- EMB2016 (embryo defective 2016): acts upstream of or within, IMP PMID:28503769
- FIP37 (FKBP12 interacting protein 37): acts upstream of or within, IMP PMID:27396363; IMP PMID:28503769
- MTA (mRNAadenosine methylase): acts upstream of or within, IMP PMID:18505803 | involved in, ISS

Further genes annotated to more specific terms (56):
AT5G66180, AT5G17660, AT2G39670, AT1G30550, TRM82, AT3G28460, AT5G10910, AT5G10620, TRM10, AT1G55800, AT4G26600, AT3G20650, RID2, FIB2, AT1G30545, AT4G27340, AT2G11045, AT4G04670, AT3G19630, PFC1, AT1G06560, DIM1A, AT5G26180, AT4G25730, AT1G54310,
AT5G01230, AT5G56075, AT5G15390, AT3G55160, AT5G13830, AT1G36310, ABO1, AT4G26485, DIM1B, AT3G57000, AT2G45730, AT5G50110, AT4G17610, AT4G40000, AT3G52210, AT5G52490, AT4G01880, AT5G56060, AT1G55803, AT1G60230, AT5G14600, AT2G22400, OLI2, FIB1, AT1G45231,
AT3G56120, AT5G25030, AT2G19870, AT5G24840, AT1G55790, DRL1
